Organism: Rattus norvegicus
Source: Reactome, Enrichment Map gene sets
Note: members projected from human orthologs

Genes (125):
Osbpl3 Amacr Plpp6 Cyp11b3 Stard3nl Hsd17b2 Cyp24a1 Cyp11a1 Slc51a Lrp2 Hsd17b12 Fabp6 Cyp7b1 Slc27a5 Hsd17b1 Srebf2 Hsd3b7 Slc10a2 Slc27a2 Hsd17b3 Sc5d Hsd11b2 Acox2 Star Cyp19a1
Pomc Cyp39a1 Cyp27a1 Mbtps1 Scp2 Cyp21a1 Cyp17a1 Tm7sf2 Fdxr Ncoa2 Hsd3b5 Sts Fdps Dhcr24 Srebf1 Osbpl1a Kpnb1 Scap Ran Nr1h4 Abcc3 Cyp11b2 Ldlrap1 Hmgcr Hsd17b14
Cyp2r1 Pias4 Hsd17b11 Idi2l3 Ebp Ube2i Arv1 Cyp8b1 Acat2 Akr1c1 Cyp51 Osbpl7 Hmgcs1 Osbpl9 Ncoa1 Sumo2 Osbpl2 Hsd3b2 Pmvk Alb Srd5a1 Slco1b2 Hsd3b1 Hsd17b7 Osbp
Cyp27b1 Ch25h Cubn Msmo1 Srd5a2 Hsd17b4 Osbpl6 Cyp11b1 Slco1a4 Tspoap1 Fdx1 Acot8 Lgmn Cga Fdx2 Cyp46a1 Slc51b Vdr Akr1b10 Mvk Lhb Sqle Mvd Lss Gc
Cyp7a1 Akr1b7 Hsd3b5-ps1 Stard4 Nsdhl Akr1d1 Srd5a3 Stard5 Akr1c2 Hsd3b Dhcr7 Stard6 Rxra Ggps1 Baat Stard3 Hsd11b1 Serpina6 Lbr Idi1 Slc10a1 Akr1b1 Fdft1 Tspo Abcb11

Pathway: Metabolism of steroids
Identifier: R-RNO-8957322.1
